GO term: aldehyde dehydrogenase (NADP+) activity
Species: Rattus norvegicus
Database: Gene Ontology annotations
Description: Catalysis of the reaction: an aldehyde + NADP+ + H2O = an acid + NADPH + H+.
Identifier: GO:0033721
Parent terms: is a aldehyde dehydrogenase [NAD(P)+] activity
Child terms with annotated genes: benzaldehyde dehydrogenase (NADP+) activity (2)
Aspect: molecular function
Evidence codes: IDA direct assay; IEA electronic annotation; ISO sequence orthology

Genes annotated directly (3):
- Aldh1l1 (aldehyde dehydrogenase 1 family, member L1): enables, IDA PMID:17302434
- Aldh3b1 (aldehyde dehydrogenase 3 family, member B1): enables, IEA
- Rdh11 (retinol dehydrogenase 11): enables, ISO

Further genes annotated to more specific terms (1):
Aldh3a1
